negative regulation of calcium ion export across plasma membrane (GO:1905913)
Homo sapiens, miEAA, GO Annotations mature

microRNAs (1):
hsa-miR-1-3p
